# spermatogenic failure 44

Organism: Xenopus tropicalis
Source: Alliance of Genome Resources disease annotations
Evidence codes: IEA electronic annotation

A spermatogenic failure characterized by high prevalence of acephalic sperm and reduced progressive motility of sperm that has material basis in homozygous or compound heterozygous mutation in the CEP112 gene on chromosome 17q24.1.

Associated genes (1):
- cep112 (centrosomal protein 112kDa): implicated via orthology, IEA based on CEP112 (Hsa)

Identifier: DOID:0112109
Synonyms: SPGF44
Parent terms: is a autosomal recessive disease; is a spermatogenic failure
